Organism: Homo sapiens
Source: ChEA3 tissue library, muscle
Content: genes co-expressed with the factor in samples of this tissue

Co-expressed genes (300):
KAT7, FGF8, CU104787.1, RP11-536C10.21, FSCN3, ANK3, BIRC7, H3P36, LDLRAD2, OR52J1P, SIX3, NKAIN4, RP11-324H7.1, OR4C16, PRRT2, TMEM144, SPACA1, VN1R31P, OR6C76, OR6C75, RP11-180I4.1, MARK2P5, RP11-118H4.3, CST12P, RP11-864N7.1,
OR6C71P, OR5M12P, RP4-753D5.3, CTRL, RP11-107P7.2, OR14C36, RP11-603B24.6, RPS26P30, RP11-536C10.14, RP11-235G24.2, FAHD2CP, CUX2P1, ATP5F1EP1, VN1R36P, OR6C64P, OR4P4, BMS1P19, OR5BC1P, AC009313.2, OR7E103P, OR11G1P, PRDM14, TTC39CP1, RP11-85L21.5, RP11-419N10.6,
AL031601.5, EEF1A1P31, OR4C48P, RP11-265D19.7, NEK4P3, NEFMP1, OR5F1, OR6C7P, H4C3, IGKV3D-25, RP11-814E24.1, CFC1B, DPP6, APOBEC3AP1, OR5BN2P, CSAG3, HMGN2P26, RP11-318G8.2, AC104698.2, ARHGEF26, HMGB3P5, ZNF462, CTD-2345H1.1, RP11-529A4.9, RPL7P9,
OR4A3P, RP11-622J9.1, RP11-691N7.6, CTD-2062F14.2, RP11-358N4.5, H3P6, KATNBL1P1, MED28P6, RP11-490P13.2, C10orf120, NMD3, RP5-937E21.1, CD37, RP11-468N14.1, H4C15, NICOL1, ZNHIT1, SRGAP1, GEMIN6, RPS28, OR8H2, OR7E41P, OR4G11P, RPS29, RP11-296C13.1,
RP1-321E8.4, CSAG1, RP11-617O8.1, ANKS1B, RP11-543F8.3, RP11-506B6.5, OR2Y1, RP11-227H4.1, RP11-408E1.1, RP11-244C20.2, RP11-510D21.2, OR10R2, RAB28P4, OR4T1P, RP11-350E12.6, C20orf144, RP11-753E22.2, EI24P3, RP11-123C21.2, FABP5P4, RP11-305A4.5, HMGB3P19, RP5-1193P9.4, RP11-583F24.5, RP11-275O18.1,
CFAP53P1, VN1R79P, KNOP1P1, B3GNTL1P1, RP11-284L19.1, RP11-955H22.4, RP3-499B10.3, RP11-144G6.13, RP11-647P12.2, FBLL1, CEND1P1, RP1-321E8.5, CTB-186H2.2, VN1R74P, OR5M14P, RP1-197J16.2, ARID5B, DTX2, AC073143.1, MTND2P7, TRAPPC5, PLAG1, HMGB3P26, CTD-2576D5.3, AC012497.2,
RP11-38O23.4, OR4G4P, OR4D7P, NDUFAF8, HNRNPA1P40, ZP3, LL22NC03-30E12.10, POLR3GP2, CDIN1, RP1-69B13.2, AC079776.6, RP13-644M16.2, OR5T3, RP11-983G14.5, RP11-354K4.1, GAGE12E, AC073551.1, ZNF285, PGM5P2, OPRPN, STK3, AJ239321.3, AC005752.10, CMTM7, OR7E25P,
CST8, SAG, OR5G1P, RPS19BP1, RP11-1057N3.2, HMGB1P38, OR4C49P, SLC24A2, PPP1R2C, RP3-455E7.1, AGGF1P9, RPL36P1, ZNF688, OR6D1P, CYP2B6, RP11-5K16.3, TAS2R41, OR6C74, CTD-3051L14.13, AC004386.4, RP11-552J9.12, CD72, RPS14P4, ZNF397, RP11-769N22.2,
RP11-876F14.2, CBX1P5, TCEAL5, RP11-81B23.1, MRNIP, EMC3-AS1, CTD-3020H12.3, OR6C65, MTND5P21, OR8G1, RP11-88E18.1, HMGB1P30, RP11-406A20.5, TRAJ41, RP11-208C17.4, RAB28P2, SLC18A3, OR4K2, RP11-483E23.3, RP11-484L7.1, PCMTD1P2, RP11-561G1.3, GPATCH11P1, OR8V1P, RNASEH2C,
RP11-274J15.2, RP11-272P10.3, RP11-362I1.2, PATE2, SHH, MIXL1, DEFB110, CCNB3P1, RP5-994D16.11, RP11-468N14.12, OR6P1, RP11-435O11.5, OR10AF1P, OR2B3, RP11-472F14.4, TIMM13, AP000619.5, DNAJC30, TCF25, ATP5ME, RPL9P15, ME2, MMAB, OR4K16P, IGHV1OR15-9,
RP11-240G22.1, OR2W1, GAGE12H, SOX4, RP11-403N16.5, RP11-618I10.3, OR7E24, AC140725.8, RPL30P9, RP11-313I2.13, HMGB3P16, RP11-448N3.1, AC005086.1, IGHVIII-20-2, RP11-373N24.2, MSRB2, ANKRD13D, STPG1, UNGP1, SEC14L3, OR12D2, RP11-552J9.6, RP11-567B20.2, OR1AB1P, ADAM5,
NSUN5P2, C4orf17, ARIH2OS, RP11-767C6.1, RP13-93L13.2, RP11-654C22.1, LRRC36, RP11-953B20.2, TRAV9-1, CSN1S2AP, AL354828.1, CEACAM18, RP11-134L4.2, RP11-101E5.2, PDILT, TMEM134, SUPT4H1, NTHL1, KIF18BP1, GARIN3P1, A1BG, PUS3, TCP11X1, RP11-512G4.1, MTND4P25

Transcription factor: CPEB1 (cytoplasmic polyadenylation element binding protein 1)
